Organism: Drosophila melanogaster
Source: FlyEnrichr library GO Biological Process GeneRIF Predicted zscore
Set type: genes predicted for the term from their co-expression with genes already linked to it

Genes (26):
- Acn (Acinus)
- B-H1 (BarH1)
- Csk (C-terminal Src kinase)
- CtBP (C-terminal Binding Protein)
- dlp (dally-like)
- enok (enoki mushroom)
- fs(1)h (female sterile (1) homeotic)
- gukh (GUK-holder)
- Ino80 (INO80 complex subunit)
- jing (jing)
- jumu (jumeau)
- Kdm2 (Lysine demethylase 2)
- klar (klarsicht)
- N (Notch)
- PDZ-GEF (PDZ domain-containing guanine nucleotide exchange factor)
- pk (prickle)
- Polr2A (RNA polymerase II subunit A)
- pon (partner of numb)
- Psi (P-element somatic inhibitor)
- psq (pipsqueak)
- Ptp10D (Protein tyrosine phosphatase 10D)
- pzg (putzig)
- so (sine oculis)
- sqz (squeeze)
- Wnt5 (Wnt oncogene analog 5)
- XNP (XNP)

Set: post-mating behavior (GO:0045297)
